GO term: sulfate adenylyltransferase complex (ATP)
Species: Escherichia coli K-12
Database: Gene Ontology annotations
Description: An enzyme complex that catalyzes the formation adenylylsulfate from sulfate and ATP.
Identifier: GO:0009336
Synonyms: sulphate adenylyltransferase complex (ATP)
Parent terms: is a adenylyltransferase complex; part of cytoplasm
Aspect: cellular component
Evidence codes: IBA biological aspect of ancestor; IPI physical interaction

Genes annotated directly (2):
- cysD (sulfate adenylyltransferase subunit 2): part of, IPI PMID:2828368; IBA
- cysN (sulfate adenylyltransferase subunit 1): part of, IPI PMID:2828368
